# BL7163 (DNAJC9)

Organism: Homo sapiens
Source: Harmonizome dataset NURSA Protein Complexes
Set type: protein complex
Association: protein-protein complex associations by identification of protein in complex recovered using IP-MS
Measurement: protein complex by immuno-precipitation followed by mass spectrometry

Genes (117):
- SMARCE1 (SWI/SNF related BAF chromatin remodeling complex subunit E1)
- ZNF445 (zinc finger protein 445)
- EPRS1 (glutamyl-prolyl-tRNA synthetase 1)
- ARRDC2 (arrestin domain containing 2)
- RPS3 (ribosomal protein S3)
- EEF1A1 (eukaryotic translation elongation factor 1 alpha 1)
- TUBB2A (tubulin beta 2A class IIa)
- HSPA4L (heat shock protein family A (Hsp70) member 4 like)
- IRF2BP2 (interferon regulatory factor 2 binding protein 2)
- DDX5 (DEAD-box helicase 5)
- MKI67 (marker of proliferation Ki-67)
- MTDH (metadherin)
- TUBB4B (tubulin beta 4B class IVb)
- LARS1 (leucyl-tRNA synthetase 1)
- NUCLEOLIN (nucleolin multifunctional protein)
- HSP90AB1 (heat shock protein 90 alpha family class B member 1)
- HSPH1 (heat shock protein family H (Hsp110) member 1)
- KHDRBS1 (KH RNA binding domain containing, signal transduction associated 1)
- MCM4 (minichromosome maintenance complex component 4)
- TUBB6 (tubulin beta 6 class V)
- TJP1 (tight junction protein 1)
- EEF1A2 (eukaryotic translation elongation factor 1 alpha 2)
- KARS1 (lysyl-tRNA synthetase 1)
- MAGEC2 (MAGE family member C2)
- DARS1 (aspartyl-tRNA synthetase 1)
- RPS8 (ribosomal protein S8)
- MTREX (Mtr4 exosome RNA helicase)
- CIART (circadian associated repressor of transcription)
- ARHGAP4 (Rho GTPase activating protein 4)
- PARP1 (poly(ADP-ribose) polymerase 1)
- RBBP7 (RB binding protein 7, chromatin remodeling factor)
- SMARCB1 (SWI/SNF related BAF chromatin remodeling complex subunit B1)
- MCM7 (minichromosome maintenance complex component 7)
- PSMD3 (proteasome 26S subunit, non-ATPase 3)
- LMNA (lamin A/C)
- SCAPER (S-phase cyclin A associated protein in the ER)
- DNAH5 (dynein axonemal heavy chain 5)
- PSMD14 (proteasome 26S subunit, non-ATPase 14)
- RACGAP1 (Rac GTPase activating protein 1)
- ACTBL2 (actin beta like 2)
- RFC2 (replication factor C subunit 2)
- HSPA4 (heat shock protein family A (Hsp70) member 4)
- IPO4 (importin 4)
- HSPA1B (heat shock protein family A (Hsp70) member 1B)
- TARDBP (TAR DNA binding protein)
- CLIP2 (CAP-Gly domain containing linker protein 2)
- HNRNPU (heterogeneous nuclear ribonucleoprotein U)
- MAP4K4 (mitogen-activated protein kinase kinase kinase kinase 4)
- RFC4 (replication factor C subunit 4)
- MCM6 (minichromosome maintenance complex component 6)
- HSPA1L (heat shock protein family A (Hsp70) member 1 like)
- RPL8 (ribosomal protein L8)
- CCDC40 (coiled-coil domain 40 molecular ruler complex subunit)
- EEF1G (eukaryotic translation elongation factor 1 gamma)
- TTC24 (tetratricopeptide repeat domain 24)
- HLTF (helicase like transcription factor)
- PCBP1 (poly(rC) binding protein 1)
- HNRNPK (heterogeneous nuclear ribonucleoprotein K)
- UBA52 (ubiquitin A-52 residue ribosomal protein fusion product 1)
- MAD2L1BP (MAD2L1 binding protein)
- NPM1 (nucleophosmin 1)
- TRIM39 (tripartite motif containing 39)
- CALML5 (calmodulin like 5)
- MINAR1 (membrane integral NOTCH2 associated receptor 1)
- NOTCH4 (notch receptor 4)
- HSP90B1 (heat shock protein 90 beta family member 1)
- TRIP13 (thyroid hormone receptor interactor 13)
- LYZ (lysozyme)
- TUBB (tubulin beta class I)
- DSG1 (desmoglein 1)
- CAVIN1 (caveolae associated protein 1)
- PARD3 (par-3 family cell polarity regulator)
- TUBA1C (tubulin alpha 1c)
- TUBA3E (tubulin alpha 3e)
- HSPA8 (heat shock protein family A (Hsp70) member 8)
- PSMD7 (proteasome 26S subunit, non-ATPase 7)
- HSPA5 (heat shock protein family A (Hsp70) member 5)
- IARS1 (isoleucyl-tRNA synthetase 1)
- CCN6 (cellular communication network factor 6)
- ANXA2 (annexin A2)
- HNRNPR (heterogeneous nuclear ribonucleoprotein R)
- YWHAG (tyrosine 3-monooxygenase/tryptophan 5-monooxygenase activation protein gamma)
- JUP (junction plakoglobin)
- HSPA6 (heat shock protein family A (Hsp70) member 6)
- MCM2 (minichromosome maintenance complex component 2)
- PARD6B (par-6 family cell polarity regulator beta)
- U2AF1 (U2 small nuclear RNA auxiliary factor 1)
- NPTXR (neuronal pentraxin receptor)
- ACOXL (acyl-CoA oxidase like)
- PSMD11 (proteasome 26S subunit, non-ATPase 11)
- DNAJC9 (DnaJ heat shock protein family (Hsp40) member C9)
- YBX1 (Y-box binding protein 1)
- TOP2A (DNA topoisomerase II alpha)
- PCMTD1 (protein-L-isoaspartate (D-aspartate) O-methyltransferase domain containing 1)
- RPLP0 (ribosomal protein lateral stalk subunit P0)
- HSPB1 (heat shock protein family B (small) member 1)
- HRNR (hornerin)
- SLC25A42 (solute carrier family 25 member 42)
- THEMIS (thymocyte selection associated)
- RFC5 (replication factor C subunit 5)
- ACTG2 (actin gamma 2, smooth muscle)
- TUBA4A (tubulin alpha 4a)
- PRKCI (protein kinase C iota)
- INKA1 (inka box actin regulator 1)
- RPS4X (ribosomal protein S4 X-linked)
- DNAJC5B (DnaJ heat shock protein family (Hsp40) member C5 beta)
- UBQLN1 (ubiquilin 1)
- HSPA2 (heat shock protein family A (Hsp70) member 2)
- ACTG1 (actin gamma 1)
- DSP (desmoplakin)
- EXOSC2 (exosome component 2)
- TTN (titin)
- CEP55 (centrosomal protein 55)
- TP53BP2 (tumor protein p53 binding protein 2)
- HSPA9 (heat shock protein family A (Hsp70) member 9)
- RARS1 (arginyl-tRNA synthetase 1)
- ARMC7 (armadillo repeat containing 7)
